Organism: Drosophila melanogaster
Source: Gene Ontology annotations
Aspect: molecular function
Evidence codes: IDA direct assay; IEA electronic annotation

Genes annotated directly (1):
- Sbp2 (SECIS-binding protein 2): enables, IDA PMID:19223320; IEA

GO term: selenocysteine insertion sequence binding
Binding to a selenocysteine insertion sequence (SECIS), a regulatory sequence within mRNA which directs incorporation of a selenocysteine at a stop codon (UGA) during translation.
Identifier: GO:0035368
Synonyms: SECIS binding
Parent terms: is a mRNA binding
